Gene list: r4 part of magnocellular medial vestibular nucleus
Species: Mus musculus (genes given as human orthologs)
Database: Harmonizome dataset Allen Brain Atlas Adult Mouse Brain Tissue Gene Expression Profiles
Set type: tissue
Association: gene-tissue associations by differential expression of gene across tissues
Measurement: gene expression by in situ hybridization

High expression (641):
GGA3, KLK7, DDX52, MS4A5, SLC10A3, RECQL4, AZGP1, GLS2, SALL4, SCGB3A1, RINL, KCNJ1, ERAL1, LDAH, FUT9, UBE2R2, TCAIM, PDE12, DMGDH, FMO3, TYW2, GSTM3, RUVBL2, MPC1, MRE11,
ARHGAP15, GMPR, ACAD9, CAPRIN1, TRIM72, GATA1, BCL2L14, STK31, POM121L2, SS18L2, TMEM87A, EPHB2, GPATCH11, OSBPL7, TRMU, BRF2, FAIM2, OGDHL, CYP7A1, UFSP2, CAND1, BLOC1S5, WARS1, PLEKHN1, PTRHD1,
ZNF367, TRMT10C, BTBD2, SELENOO, RIC3, UBR1, MRPL20, URB2, LRBA, GPR143, BRI3, TIMM9, MRS2, AGAP1, CHMP3, CCDC174, PALS1, LRRC61, USP8, DRC2, MPLKIP, C1QBP, LRRC27, ZNF354B, FYTTD1,
NSD1, TBC1D2B, BABAM1, PSTK, BBS2, STAM, MRPL52, C1R, LRRC71, AMER1, RASSF4, TMEM80, ACAD11, ZNF444, MOB2, PPA1, TEX2, ZBTB25, SMAD6, OR8D4, CDKL1, KATNIP, AEN, SLC7A7, IDH3B,
SEC23IP, PIGB, MSH2, NOD1, ZNHIT1, CHPF, LRRC3C, TMEM184C, OR13G1, WASHC3, ALKBH6, PLEKHH2, EXOC2, SLC16A1, FKBP2, NDUFAF7, TLR8, LIPE, OSTN, ENO3, MVB12B, KLC1, LARP7, PAIP1, DNAJC27,
IVD, IGSF23, RGP1, TYMS, LYSMD1, PARD6A, CALR, OR10W1, ENAH, RNF212, B9D1, CNNM2, TTK, SIX6, FGF16, MRPS10, WDR7, QTRT2, DACH2, HAS3, SLC10A6, SIGLEC8, EIF3J, PSMC2, UQCR10,
PID1, LIPF, NAALADL1, USP44, FDX1, PHF21A, NDUFA5, GSDMD, ASAH2, DMXL1, LAMTOR2, RNASEH1, TXNDC16, RDH14, COG6, RASSF5, UNC5A, LENG1, MRPL34, AOC2, ZDHHC3, SUCNR1, PEX16, DCUN1D4, KLRD1,
MAP3K4, CDX4, NR1H2, THEM6, NAP1L4, CD109, TATDN1, PGP, KRT73, PPP1CB, KRT222, COX6B1, QTGAL, PSMD7, NIPA1, DNMT3B, MARK1, HTRA2, GPR107, MCF2, DRG1, SENP5, MSANTD3, RRAGB, GTPBP3,
MECOM, SEC31A, TTBK2, SHLD1, APOL2, NDUFAF4, KIFC3, KDM6B, UGGT1, CSTF1, TNFAIP3, ZNF169, NXPE2, PRKAR2A, COL14A1, PCDHB1, CCDC43, MYLK4, DIPK1A, ACBD3, PANK4, GIMAP1-GIMAP5, ODF1, PIGG, KCND1,
MRPL18, PSMC1, ZNF654, ITPR2, OSM, SPATA21, AARS1, TAF6L, TCEANC2, ZNF274, PRMT3, CD151, SLC9D1, DDX59, SCO1, TTC9C, ETHE1, SSBP1, ZDHHC1, SVOPL, ZFP1, ZNF519, MEGF11, EXOC3L1, ZNF326,
SFTPC, ACYP2, GLRX3, GAS2L1, THOC7, SNX14, MIA2, ASIC5, DOCK11, MON1A, DDX21, PPIP5K2, GALNT12, FASTKD1, HPD, ZNF804B, CCDC42, PSMF1, BICD2, ZCCHC2, SLC30A9, TRNP1, MMEL1, MTERF3, ORC4,
COPRS, MMP13, SYMPK, NR2C2AP, GPR180, TLR5, SPAG4, CUL9, FBXO7, TRPV6, GADD45GIP1, MBNL1, HDHD3, ERCC5, RXFP4, NKIRAS1, TRMT2B, MRPL47, AIMP1, TBC1D15, PLPP5, NUAK2, GULP1, KNOP1, DUSP28,
ALG1, MVB12A, NUBP1, MRM3, SLC25A39, SDR39U1, POFUT2, PAIP2B, CA1, ABCB9, ARL14EPL, STX6, RAD1, RMP64, LRPPRC, G0S2, KLK14, KCNH2, BPIFC, GMNN, IARS2, CCDC68, UMODL1, VWA2, SHISAL2B,
KIAA2013, TRMT1L, TET2, NIPA2, C10orf88, MRPL13, NDUFAB1, TICRR, ZNF704, EEA1, RHOJ, GLRA4, ITGB4, TMEM260, NUDT5, ENPP4, FSIP2, OCEL1, LATS1, CCDC126, CUEDC2, PRMT9, SGCB, NAA50, NCCRP1,
NPC1, MRPL54, LGALS2, OVCH2, LRRCC1, POLRMT, SIK3, IPO4, OSGEPL1, RNF113A, PTH, ESRRG, SNRNP48, ACTL7A, KCNQ2, MPC2, BTNL9, TM2D1, TRAP1, TLK2, ANKRD34B, CNOT2, SIN3A, KIF5A, GRSF1,
GGPS1, GJA3, PHKG2, ERMP1, DENR, METTL15, ZFAND2A, SAE1, YTHDF3, STARD9, HAGHL, SYT3, CEP43, NDUFB2, PLA2G4A, UBE2M, NDUFA3, RADX, NKRF, FHDC1, PIGO, ZNF398, NSD2, EPHA10, LSM3,
LIMS1, APOO, SIAE, ADAMTS3, GPX2, TMEM126B, C16orf54, TIRAP, TAMM41, CAB39, DDX10, NIF3L1, MAPK8IP1, EDA2R, RAB32, EIF4E2, NT5C1A, GATC, MECR, GAS6, PGS1, CPD, TMEM102, ARL14EP, KIAA0040,
CIAPIN1, CASP14, VGLL1, NPLOC4, PHLDA2, SMG8, LYPLA2, CPTP, ZNF707, PHOX2B, SCN1A, SLC25A12, RNF128, TMEM25, TEDC1, CIBAR1, TMEM252, JAKMIP2, CA5A, NOXRED1, PTPRCAP, MRPL46, TMEM151B, KYAT3, TSPAN12,
FBXO40, INSR, EIF2AK1, TRIM37, WWP1, PDCD2L, CPEB3, HHATL, SOX11, CAT, TMEM208, SCML4, RASEF, SNAP47, FBXL8, MFN2, SP7, SLC25A25, DYNLT2B, CLCN6, TAS2R60, HCCS, NEK9, ZFP91, RTKN2,
CABLES2, BRD7, CC2D1B, NDUFA10, ADAM23, RPL4, BEND6, GTPBP10, TIMM23, MAP1LC3B, GPR137, TTC39B, BDP1, QRSL1, HAAO, CFAP221, FANCM, EPM2A, BCL6B, TRAPPC8, SLIRP, ACO2, RNF152, RNF157, FBXO33,
RPAIN, RP1, TIGD4, FBXO5, NCKIPSD, LLGL1, SCRT1, DDX47, IL7R, MRPL3, PTGES3, OR3A3, PLCL1, CCDC186, PCYT1A, PNKD, IRAG2, CLMB, PRR14L, SNRPN, HPDL, COX14, GNE, SNN, SLC38A12,
PHF6, DCAF15, HAT1, PGAP6, MEN1, TDP2, ADAMTS17, ITPKB, ALS2CL, ZDHHC19, SEPTIN2, ABCC2, PIKFYVE, C4orf50, KCNJ11, HECTD1, RNF34, MARF1, FANCA, RPA2, SOX21, RND2, NFS1, ARHGEF40, TDRP,
MSX2, ANAPC2, GLIS2, GLB1L, MCCC2, FES, YJU2B, LRRFIP1, RND1, ADAMTS7, SPICE1, HEMK2, PRELID3A, SUCLA2, CNTN6, VWA8, PADI4, RPP30, IFNB1, CSNK1G2, SLBP, CLN8, PPP1R14A, PHF1, DHPS,
CAPRIN2, TMEM120A, SHC4, WNK1, TCHP, NT5C3B, NICN1, VPS41, NCS1, LOC101928220, METTL4, FTSJ1, VSIG10, PFKFB3, ABRAXAS2, NXPE3, NOM1, FBXO11, GTF2H4, CCDC85B, ATAD2B, MRPS2, IGHMBP2, FBXL15, TIMM10,
DEXI, KIF2B, ATG2A, FOXD2, NUFIP2, EEF1AKMT2, B3GALT5, CCDC102A, TTC23L, HMGXB3, PDHB, AKT1, ITPKC, SAMM50, TMEM106A, GABPB1, SACM1L, OCIAD1, TSEN54, SLC29A2, SDHD, SLC24A2, SMIM19, PPP2R2D, MICU3,
ADORA3, SPR, MAP2K7, WDR48, AMPH, SCN4A, BLTP3A, MEP1B, DDX49, IL1A, DIS3L, S100A14, PAQR7, CSNK1D, CDS1, FAM135A

Low expression (383):
BSPRY, UCMA, LRRC40, ZDHHC23, CD300E, PDE6A, PLAC1, SEC63, MCM3, SH3BP2, UHRF1, OR4K2, RAD51D, GFPT2, TMEM95, RETN, CCNG1, OR52I2, RASSF1, ZPR1, RBP4, KMO, LRRC18, RAB5C, NUPR1,
PSMB8, FAT4, TOR4A, NEMP1, P3H3, LPCAT3, FRMPD2, EMC2, KRI1, CCSAP, LYSMD3, CRIP1, CYYR1, MLF2, OTUB2, PIP5K1B, TMEM144, HSD3B7, RAD51AP1, C19orf25, PDZD11, SMC4, LIF, CASP8, LIPG,
LLGL2, GPR132, CYP20A1, TMEM168, ZC3H10, ENOX1, SMTNL2, GATA2, UNK, LRRK2, INPP1, POLR3H, PCDHGA12, RFLNB, CYB5B, MARVELD1, PLOD2, ESM1, MYOD1, TMEM119, CYRIA, WIPF1, FBP2, TRPC7, CCL2,
FOS, AP5M1, C1QTNF9B, NFU1, SPNS3, KLK12, MRGPRX4, IYD, LYPD5, RGL3, CSF2RA, ZNF354A, LHX2, LIX1, MED7, NR3C1, SLCO2A1, FGD6, P2RY1, CLDN8, TSPAN10, ALG3, CXCL13, GIN1, SARDH,
OSBPL3, POU2F1, LSM6, PLEK2, SLTM, RNPC3, NECAP2, SYT1, CTNND1, SGIP1, CCL25, GNPAT, TM9SF1, PNLIPRP2, VSIR, KRT39, SUMO2, TBC1D21, CYP26A1, FCER1G, TPM3, NDST1, HNRNPF, GPR26, CRY2,
LMO2, SSR3, CALHM5, MTMR9, KRT81, CUL2, LYG1, MOGAT2, TMEM248, MATN4, RFX3, GPX7, PSME1, KCNG3, OSGEP, SLC17A4, COL22A1, KRT8, RASL11A, KLF4, FHIT, STK32B, PSMG3, UQCRQ, GPC6,
GCAT, MBL2, TMEM109, AMACR, NXPH3, SLC16A11, EBP, XPO1, CINP, RNF169, POF1B, EPOR, FASLG, SQOR, CCNB1, CBX2, ARL4A, MARCKSL1, TXNDC11, TGFB1I1, FIZ1, CEMIP, RNASE13, ASF1B, TOP2A,
CCL24, EFNA5, SLC25A38, IGSF8, HOXC12, IGFBP5, PLIN2, TMEM185B, FANCC, H2AC15, OCIAD2, PELI1, SNRNP70, MAGEH1, MAS1, FYN, FBLIM1, TTLL3, MMD, TSNAX, MFGE8, DAB1, USF1, OPLAH, GLDC,
TGM4, SERGEF, SPINT1, ZFP36L1, ZNF778, LYRM9, RPAP2, C1QC, CRP, CD86, RAMP1, DGKG, F3, CAV3, TP53RK, SURF4, MID1IP1, TOM1, ACSS1, TBC1D16, C3AR1, SYPL2, SOX2, SERPINA1, FERMT1,
ADAM29, ETV4, PDX1, MAML3, DHRS4, GPR146, DLGAP1, L3MBTL3, PLAC8L1, GTF2H1, ARHGAP17, GALNT15, DAGLA, LSM2, VPS28, ZNF865, CCN4, SLC5A9, SPATA4, ADAMTS8, LAMC1, EFHB, SLC36A2, CCN1, EXOC6,
SPMAP2L, PARD6B, UGT2A2, SLC26A11, DHX33, ARX, MKI67, ARPP21, EFNA2, NCOR1, ETV5, CIMIP5, SELENON, B3GALT2, KDM6A, MTERF4, KITLG, KDM4B, ATP6V0A4, SMAGP, LZTS3, CYP7B1, WDR64, PER1, FCGR1A,
RBM39, SERPINB4, SERPINB13, MMP3, UNC5D, IL13RA1, E2F1, PROC, ACAP3, SNX33, RFX6, ARPC1B, CD37, GDF6, SDCCAG8, ZC3H6, SHMT1, OSR1, SAR1A, STON1, IL10RB, C9orf43, TMEM97, CXCL12, LCN2,
POLR1G, RHOBTB2, RBPMS, EFHD1, PLB1, RBBP8, CLDN18, NOX4, PEAR1, PIERCE2, DCDC2, C1QTNF2, CNOT3, REG3G, FOXF2, MACROH2A1, IFIT1B, CD19, FARS2, MTPN, NOS3, LYPLAL1, FGB, ANO9, SLC12A7,
HPS1, GBP7, SLC6A6, ILK, MYLIP, C5AR2, OR11L1, SUCO, PRKAR2B, CYP1A1, SHTN1, RNFT2, POMC, MFNG, PDLIM5, SLC46A2, GRHL1, KCTD4, ARR3, MTX1, FBXO8, CLMN, RORB, THAP1, SVBP,
MOV10, RTN4RL1, NTM, C2, MPO, IL34, PPEF2, RCC1, TIFA, ARF3, CCDC27, LRATD1, ZIC2, GRK5, GOLGA2, CDH11, NFIX, HYAL1, PKNOX2, MIMS2, VAX1, SLC16A13, CNFN, RFC3, PIP5K1A,
HMGCS2, ZEB2, CD3D, MYD88, CMSS1, FBXL6, DPF1, GRIK3
